# serotonin binding

Organism: Danio rerio
Source: Gene Ontology annotations
Aspect: molecular function
Evidence codes: IBA biological aspect of ancestor

Binding to serotonin (5-hydroxytryptamine), a monoamine neurotransmitter occurring in the peripheral and central nervous systems, also having hormonal properties.

Genes annotated directly: enables, IBA (6):
- htr1aa (5-hydroxytryptamine receptor 1A a)
- htr4 (5-hydroxytryptamine receptor 4)
- or90b1 (odorant receptor, family 90, subfamily B, member 1)
- or90e2 (odorant receptor, family 90, subfamily E, member 2)
- si:dkey-247m21.3 (si:dkey-247m21.3)
- taar19s (trace amine associated receptor 19s)

Identifier: GO:0051378
Synonyms: 5-hydroxytryptamine binding
Parent terms: is a cation binding; is a amine binding; is a heterocyclic compound binding
